Organism: Mus musculus
Source: Alliance of Genome Resources disease annotations
Evidence codes: IEA electronic annotation

Associated genes (1):
- Nf1 (neurofibromin 1): implicated via orthology, IEA based on NF1 (Hsa)

Disease: spinal neurofibromatosis
A neurofibromatosis 1 characterized by bilateral neurofibromas of all spinal roots.
Identifier: DOID:0070482
Synonyms: familial spinal neurofibromatosis; FNSF; FSNF; SNF; SPINAL NEUROFIBROMAS
Parent terms: is a neurofibromatosis 1
